Organism: Caenorhabditis elegans
Source: WormEnrichr library Anatomic Associations WormBase 2018
Set type: genes associated with an anatomical structure

Genes (17):
cye-1, peb-1, nhr-25, dpy-19, vab-1, plx-1, ceh-20, cki-1, lin-22, daf-3, cdh-3, nhr-168, scc-1, rnt-1, ceh-16, cam-1, egl-18

Gene list: V3R(WBbt:0004896)
